Organism: Saccharomyces cerevisiae
Source: Enrichr library PPI Hub Proteins
Set type: proteins that physically interact with the named protein or belong to its complex
Resource: http://amp.pharm.mssm.edu/X2K

Genes (134):
- AIM4 (Aim4p)
- ARX1 (putative hydrolase)
- BEM2 (GTPase-activating protein BEM2)
- BFR2 (rRNA-processing protein BFR2)
- BUD21 (Bud21p)
- CBF5 (pseudouridine synthase CBF5)
- CCNB2
- CKB1 (casein kinase 2 regulatory subunit CKB1)
- CMS1 (Cms1p)
- DBP8 (ATP-dependent RNA helicase DBP8)
- DED1 (DEAD-box ATP-dependent RNA helicase DED1)
- DIA2 (DNA-binding SCF ubiquitin ligase subunit DIA2)
- DIM1 (putative dimethyladenosine transferase)
- DIP2 (snoRNA-binding rRNA-processing protein DIP2)
- ECM16 (ATP-dependent RNA helicase ECM16)
- EMG1 (18S rRNA pseudouridine methyltransferase)
- ENP1 (snoRNA-binding rRNA-processing protein ENP1)
- ENP2 (ribosome biosynthesis protein ENP2)
- ERO1 (ER oxidoreductin)
- ESF1 (pre-rRNA-processing protein ESF1)
- FAF1 (Faf1p)
- FUN12 (translation initiation factor eIF5B)
- GBP2 (single-stranded telomeric DNA-binding/mRNA-binding protein)
- GLT1 (glutamate synthase (NADH))
- HCA4 (RNA-dependent ATPase HCA4)
- HSL1 (protein kinase HSL1)
- IMD2 (IMP dehydrogenase IMD2)
- IMP3 (snoRNA-binding rRNA-processing protein IMP3)
- IMP4 (snoRNA-binding rRNA-processing protein IMP4)
- KRE33 (ribosome biosynthesis protein KRE33)
- KRI1 (Kri1p)
- KRR1 (ribosome biosynthesis protein KRR1)
- LTV1 (ribosome biogenesis protein LTV1)
- MIS1 (trifunctional formate-tetrahydrofolate ligase/methenyltetrahydrofolate cyclohydrolase/methylenetetrahydrofolate dehydrogenase MIS1)
- MPP10 (rRNA-processing protein MPP10)
- MRD1 (RNA-binding ribosome biosynthesis protein MRD1)
- MVD1 (diphosphomevalonate decarboxylase MVD1)
- NAN1 (Nan1p)
- NIP1 (translation initiation factor eIF3 core subunit c)
- NOB1 (rRNA-binding endoribonuclease)
- NOC4 (ribosome biosynthesis protein NOC4)
- NOP1 (rRNA methyltransferase NOP1)
- NOP12 (rRNA-processing protein NOP12)
- NOP14 (snoRNA-binding rRNA-processing protein NOP14)
- NOP2 (rRNA (cytosine-C5-)-methyltransferase NOP2)
- NOP4 (mRNA-binding ribosome biosynthesis protein NOP4)
- NOP56 (snoRNP complex protein NOP56)
- NOP58 (RNA-processing protein NOP58)
- NOP6 (Nop6p)
- PHES
- PNO1 (Pno1p)
- PRE9 (proteasome core particle subunit alpha 3)
- PRP43 (DEAH-box ATP-dependent RNA helicase PRP43)
- PRT1 (translation initiation factor eIF3 core subunit b)
- PURL
- PWP2 (snoRNA-binding rRNA-processing protein PWP2)
- RCL1 (rRNA-processing endoribonuclease)
- REF2 (RNA-processing protein REF2)
- RGP1 (Rgp1p)
- RIC1 (Ric1p)
- RIO2 (protein kinase RIO2)
- ROK1 (RNA-dependent ATPase ROK1)
- RPB10 (DNA-directed RNA polymerase core subunit RPB10)
- RPG1 (translation initiation factor eIF3 core subunit a)
- RPL11B (60S ribosomal protein uL5 RPL11B)
- RPL13B (60S ribosomal protein eL13 RPL13B)
- RPL16B (60S ribosomal protein uL13 RPL16B)
- RPL17A (60S ribosomal protein uL22 RPL17A)
- RPL1A (60S ribosomal protein uL1 RPL1A)
- RPL26B (60S ribosomal protein uL24 RPL26B)
- RPL27A (60S ribosomal protein eL27 RPL27A)
- RPL2A (60S ribosomal protein uL2 RPL2A)
- RPL30 (60S ribosomal protein eL30 RPL30)
- RPL36A (60S ribosomal protein eL36 RPL36A)
- RPL6B (60S ribosomal protein eL6 RPL6B)
- RPP2B (ribosomal protein P2 RPP2B)
- RPS0A (40S ribosomal protein uS2 RPS0A)
- RPS10A (40S ribosomal protein eS10 RPS10A)
- RPS11A (40S ribosomal protein uS17 RPS11A)
- RPS13 (40S ribosomal protein uS15 RPS13)
- RPS16A (40S ribosomal protein uS9 RPS16A)
- RPS17A (40S ribosomal protein eS17 RPS17A)
- RPS17B (40S ribosomal protein eS17 RPS17B)
- RPS18A (40S ribosomal protein uS13 RPS18A)
- RPS20 (40S ribosomal protein uS10 RPS20)
- RPS21A (40S ribosomal protein eS21 RPS21A)
- RPS22A (40S ribosomal protein uS8 RPS22A)
- RPS22B (40S ribosomal protein uS8 RPS22B)
- RPS24A (40S ribosomal protein eS24 RPS24A)
- RPS25B (40S ribosomal protein eS25 RPS25B)
- RPS28B (40S ribosomal protein eS28 RPS28B)
- RPS3 (40S ribosomal protein uS3 RPS3)
- RPS4A (40S ribosomal protein eS4 RPS4A)
- RPS5 (40S ribosomal protein uS7 RPS5)
- RPS7A (40S ribosomal protein eS7 RPS7A)
- RPS7B (40S ribosomal protein eS7 RPS7B)
- RPS8A (40S ribosomal protein eS8 RPS8A)
- RPS9A (40S ribosomal protein uS4 RPS9A)
- RPS9B (40S ribosomal protein uS4 RPS9B)
- RRP12 (mRNA-binding protein RRP12)
- RRP5 (Rrp5p)
- RRP7 (Rrp7p)
- RRP9 (ribosomal RNA-processing protein RRP9)
- RTG2 (Rtg2p)
- SEC21 (coatomer subunit gamma)
- SLX9 (Slx9p)
- SOF1 (rRNA-processing protein SOF1)
- SQS1 (Sqs1p)
- SRO9 (Sro9p)
- SSA2 (Hsp70 family chaperone SSA2)
- SSB1 (Hsp70 family ATPase SSB1)
- SSB2 (Hsp70 family ATPase SSB2)
- SUI1 (translation initiation factor eIF1)
- TIF1 (translation initiation factor eIF4A)
- TIF34 (translation initiation factor eIF3 subunit i)
- TIF5 (translation initiation factor eIF5)
- TSR1 (small subunit rRNA maturation protein TSR1)
- USP42
- UTP10 (snoRNA-binding rRNA-processing protein UTP10)
- UTP13 (U3 snoRNA-associated protein UTP13)
- UTP15 (snoRNA-binding rRNA-processing protein UTP15)
- UTP18 (Utp18p)
- UTP20 (Utp20p)
- UTP21 (rRNA-processing protein UTP21)
- UTP22 (rRNA-processing protein UTP22)
- UTP30 (Utp30p)
- UTP4 (small subunit rRNA maturation protein UTP4)
- UTP6 (snoRNA-binding rRNA-processing protein UTP6)
- UTP7 (Utp7p)
- UTP8 (Utp8p)
- UTP9 (Utp9p)
- VHS1 (putative serine/threonine protein kinase VHS1)
- YDJ1 (type I HSP40 co-chaperone YDJ1)
- YNK1 (nucleoside diphosphate kinase)

Gene list: BMS1
